Organism: Mus musculus
Source: Alliance of Genome Resources curated wild-type expression
Aspect: anatomical structure

Genes expressed here (44):
- Gk (glycerol kinase): (TS28, RNA in situ)
- Lig1 (ligase I, DNA, ATP-dependent): (TS28, RNA in situ)
- Cgref1 (cell growth regulator with EF hand domain 1): (TS28, RNA in situ)
- Cryl1 (crystallin, lambda 1): (TS28, RNA in situ)
- Tmt1b (thiol methyltransferase 1B): (TS28, RNA in situ)
- Slc22a6 (solute carrier family 22 (organic anion transporter), member 6): (TS28, RNA in situ)
- Fmo2 (flavin containing monooxygenase 2): (TS28, RNA in situ)
- Lrp2 (low density lipoprotein receptor-related protein 2): (TS28, RNA in situ)
- Slc6a13 (solute carrier family 6 (neurotransmitter transporter, GABA), member 13): (TS28, RNA in situ)
- Mmrn1 (multimerin 1): (TS28, RNA in situ)
- Nat8f1 (N-acetyltransferase 8 (GCN5-related) family member 1): (TS28, RNA in situ)
- Ca4 (carbonic anhydrase 4): (TS28, RNA in situ)
- Slc18a1 (solute carrier family 18 (vesicular monoamine), member 1): (TS28, RNA in situ) PMID:21386911; (TS28, RNA in situ)
- Por (cytochrome p450 oxidoreductase): (TS28, RNA in situ)
- Slc47a1 (solute carrier family 47, member 1): (TS28, RNA in situ)
- Hdc (histidine decarboxylase): (TS28, RNA in situ) PMID:21386911; (TS28, RNA in situ)
- Gpd1 (glycerol-3-phosphate dehydrogenase 1 (soluble)): (TS28, RNA in situ)
- Sord (sorbitol dehydrogenase): (TS28, RNA in situ) PMID:21386911; (TS28, RNA in situ)
- Fbp1 (fructose bisphosphatase 1): (TS28, RNA in situ) PMID:21386911; (TS28, RNA in situ); 1 more
- Ugt2b37 (UDP glucuronosyltransferase 2 family, polypeptide B37): (TS28, RNA in situ) PMID:21386911; (TS28, RNA in situ)
- Ttr (transthyretin): (TS28, RNA in situ)
- Scin (scinderin): (TS28, immunohistochemistry) PMID:9819354
- Gsn (gelsolin): (TS28, immunohistochemistry) PMID:9819354
- Slc27a2 (solute carrier family 27 (fatty acid transporter), member 2): (TS28, RNA in situ)
- Slc60a2a (solute carrier family 60 member 2A): (TS28, RNA in situ)
- Nr1h4 (nuclear receptor subfamily 1, group H, member 4): (TS28, RNA in situ)
- Slc12a8 (solute carrier family 12 (potassium/chloride transporters), member 8): (TS28, RNA in situ)
- Slc5a2 (solute carrier family 5 (sodium/glucose cotransporter), member 2): (TS28, RNA in situ)
- Hsd3b5 (hydroxy-delta-5-steroid dehydrogenase, 3 beta- and steroid delta-isomerase 5): (TS28, RNA in situ)
- Fxyd2 (FXYD domain-containing ion transport regulator 2): (TS28, RNA in situ)
- Pter (phosphotriesterase related): (TS28, RNA in situ) PMID:21386911; (TS28, RNA in situ)
- Afm (afamin): (TS28, RNA in situ)
- Acaa1b (acetyl-Coenzyme A acyltransferase 1B): (TS28, RNA in situ); (TS28, RNA in situ) PMID:21386911
- Prodh2 (proline dehydrogenase (oxidase) 2): (TS28, RNA in situ) PMID:21386911
- Fbp2 (fructose bisphosphatase 2): (TS28, immunohistochemistry) PMID:22990596
- Slc13a1 (solute carrier family 13 (sodium/sulfate symporters), member 1): (TS28, RNA in situ)
- Spp2 (secreted phosphoprotein 2): (TS28, RNA in situ); (TS28, RNA in situ) PMID:21386911
- Bdh2 (3-hydroxybutyrate dehydrogenase, type 2): (TS28, RNA in situ)
- Tcn2 (transcobalamin 2): (TS28, RNA in situ) PMID:21386911; (TS28, RNA in situ)
- Slc34a1 (solute carrier family 34 (sodium phosphate), member 1): (TS28, RNA in situ)
- Slc6a20b (solute carrier family 6 (neurotransmitter transporter), member 20B): (TS28, RNA in situ)
- Aqp1 (aquaporin 1): (TS28, RNA in situ)
- Dlst (dihydrolipoamide S-succinyltransferase): (TS28, RNA in situ)
- Ndel1 (nudE neurodevelopment protein 1 like 1): (TS28, RNA in situ)

Structure: segment 1 of proximal tubule
Identifier: EMAPA:29657
Parent terms: part of renal proximal convoluted tubule
